Respiratory chain complex III
Homo sapiens, Enrichr library Jensen COMPARTMENTS

Set type: proteins located in a subcellular compartment
Resource: http://compartments.jensenlab.org/

Genes (9):
CYC1 MT-CYB PMPCB UQCR10 UQCRB UQCRC1 UQCRC2 UQCRFS1 UQCRQ
